microRNA set: negative regulation of nitric oxide mediated signal transduction (GO:0010751)
Species: Mus musculus
Database: miEAA, GO Annotations indirect mature

microRNAs (2):
- mmu-let-7b-5p
- mmu-let-7e-5p
